Organism: Homo sapiens
Source: Human Phenotype Ontology gene annotations

Genes with this phenotype in their diseases (58):
- ABCB1 (ATP binding cassette subfamily B member 1): inflammatory bowel disease 13 (OMIM:612244)
- ARL6 (ARF like GTPase 6): Bardet-Biedl syndrome (ORPHA:110, very rare)
- ARPC1B (actin related protein 2/3 complex subunit 1B): platelet abnormalities with eosinophilia and immune-mediated inflammatory disease (OMIM:617718, 1/3)
- BBIP1 (BBSome interacting protein 1): Bardet-Biedl syndrome (ORPHA:110, very rare)
- BBS1 (Bardet-Biedl syndrome 1): Bardet-Biedl syndrome (ORPHA:110, very rare)
- BBS10 (Bardet-Biedl syndrome 10): Bardet-Biedl syndrome (ORPHA:110, very rare)
- BBS12 (Bardet-Biedl syndrome 12): Bardet-Biedl syndrome (ORPHA:110, very rare)
- BBS2 (Bardet-Biedl syndrome 2): Bardet-Biedl syndrome (ORPHA:110, very rare)
- BBS4 (Bardet-Biedl syndrome 4): Bardet-Biedl syndrome (ORPHA:110, very rare)
- BBS5 (Bardet-Biedl syndrome 5): Bardet-Biedl syndrome (ORPHA:110, very rare)
- BBS7 (Bardet-Biedl syndrome 7): Bardet-Biedl syndrome (ORPHA:110, very rare)
- BBS9 (Bardet-Biedl syndrome 9): Bardet-Biedl syndrome (ORPHA:110, very rare)
- CEP19 (centrosomal protein 19): Bardet-Biedl syndrome (ORPHA:110, very rare)
- CEP290 (centrosomal protein 290): Bardet-Biedl syndrome (ORPHA:110, very rare)
- CFAP418 (cilia and flagella associated protein 418): Bardet-Biedl syndrome (ORPHA:110, very rare)
- CHD8 (chromodomain helicase DNA binding protein 8): intellectual developmental disorder with autism and macrocephaly (OMIM:615032, 1/16)
- COG6 (component of oligomeric golgi complex 6): COG6-congenital disorder of glycosylation (OMIM:614576, 1/5)
- CTLA4 (cytotoxic T-lymphocyte associated protein 4): Autoimmune lymphoproliferative syndrome due to CTLA4 haploinsuffiency (ORPHA:436159, occasional)
- DCLRE1B (DNA cross-link repair 1B): dyskeratosis congenita, autosomal recessive 8 (OMIM:620133, 1/3)
- ELF4 (E74 like ETS transcription factor 4): autoinflammatory syndrome, familial, X-linked, Behcet-like 2 (OMIM:301074, 1/3)
- F13A1 (coagulation factor XIII A chain): Congenital factor XIII deficiency (ORPHA:331, very rare)
- F13B (coagulation factor XIII B chain): Congenital factor XIII deficiency (ORPHA:331, very rare)
- FERMT1 (FERM domain containing kindlin 1): Kindler epidermolysis bullosa (ORPHA:2908, occasional)
- FXN (frataxin): Friedreich ataxia (ORPHA:95, frequent)
- HLA-B (major histocompatibility complex, class I, B): Reactive arthritis (ORPHA:29207, frequent); ankylosing spondylitis 1 (OMIM:106300)
- HLA-DRB1 (major histocompatibility complex, class II, DR beta 1): sarcoidosis (OMIM:181000)
- HPS1 (HPS1 biogenesis of lysosomal organelles complex 3 subunit 1): Hermansky-Pudlak syndrome 1 (OMIM:203300)
- IFT172 (intraflagellar transport 172): Bardet-Biedl syndrome (ORPHA:110, very rare)
- IFT27 (intraflagellar transport 27): Bardet-Biedl syndrome (ORPHA:110, very rare)
- IFT74 (intraflagellar transport 74): Bardet-Biedl syndrome (ORPHA:110, very rare)
- IKBKG (inhibitor of nuclear factor kappa B kinase regulatory subunit gamma): Hypohidrotic ectodermal dysplasia with immunodeficiency (ORPHA:98813, frequent)
- IL21 (interleukin 21): IL21-related infantile inflammatory bowel disease (OMIM:615767, 1/1)
- IL6 (interleukin 6): inflammatory bowel disease 1 (OMIM:266600)
- IRF4 (interferon regulatory factor 4): immunodeficiency 131 (OMIM:621097, 1/1)
- LRBA (LPS responsive beige-like anchor protein): combined immunodeficiency due to LRBA deficiency (OMIM:614700)
- LZTFL1 (leucine zipper transcription factor like 1): Bardet-Biedl syndrome (ORPHA:110, very rare)
- MEFV (MEFV innate immunity regulator, pyrin): Sweet syndrome (ORPHA:3243, occasional)
- MKKS (MKKS centrosomal shuttling protein): Bardet-Biedl syndrome (ORPHA:110, very rare)
- MKS1 (MKS transition zone complex subunit 1): Bardet-Biedl syndrome (ORPHA:110, very rare)
- NCF2 (neutrophil cytosolic factor 2): granulomatous disease, chronic, autosomal recessive, cytochrome b-positive, type 2 (OMIM:233710, 1/1)
- NFKBIA (NFKB inhibitor alpha): Hypohidrotic ectodermal dysplasia with immunodeficiency (ORPHA:98813, frequent)
- NOD2 (nucleotide binding oligomerization domain containing 2): inflammatory bowel disease 1 (OMIM:266600)
- NPHP1 (nephrocystin 1): Bardet-Biedl syndrome (ORPHA:110, very rare)
- PI4KA (phosphatidylinositol 4-kinase alpha): Gastrointestinal Defects and Immunodeficiency Syndrome 2 (OMIM:619708, 6/7)
- PIK3CD (phosphatidylinositol-4,5-bisphosphate 3-kinase catalytic subunit delta): immunodeficiency 14b, autosomal recessive (OMIM:619281, 1/1)
- PTPN6 (protein tyrosine phosphatase non-receptor type 6): Sweet syndrome (ORPHA:3243, occasional)
- RBCK1 (RANBP2-type and C3HC4-type zinc finger containing 1): polyglucosan body myopathy 1 with or without immunodeficiency (OMIM:615895, 2/3)
- RIPK1 (receptor interacting serine/threonine kinase 1): immunodeficiency 57 (OMIM:618108, 4/4)
- SCAPER (S-phase cyclin A associated protein in the ER): Bardet-Biedl syndrome (ORPHA:110, very rare)
- SCLT1 (sodium channel and clathrin linker 1): Bardet-Biedl syndrome (ORPHA:110, very rare)
- SDCCAG8 (SHH signaling and ciliogenesis regulator SDCCAG8): Bardet-Biedl syndrome (ORPHA:110, very rare)
- SLC37A4 (solute carrier family 37 member 4): glycogen storage disease Ib (OMIM:232220, 1/1); Glycogen storage disease due to glucose-6-phosphatase deficiency type Ib (ORPHA:79259, occasional); glycogen storage disease Ib (OMIM:232240, 1/1)
- SLC9A3 (solute carrier family 9 member A3): congenital secretory sodium diarrhea 8 (OMIM:616868, 2/7)
- TRIM32 (tripartite motif containing 32): Bardet-Biedl syndrome (ORPHA:110, very rare)
- TTC8 (tetratricopeptide repeat domain 8): Bardet-Biedl syndrome (ORPHA:110, very rare)
- WAS (WASP actin nucleation promoting factor): Wiskott-Aldrich syndrome (OMIM:301000); Wiskott-Aldrich syndrome (ORPHA:906, frequent)
- WDPCP (WD repeat containing planar cell polarity effector): Bardet-Biedl syndrome (ORPHA:110, very rare)
- XIAP (X-linked inhibitor of apoptosis): X-linked lymphoproliferative disease due to XIAP deficiency (OMIM:300635); X-linked lymphoproliferative disease due to XIAP deficiency (ORPHA:538934, occasional)

Further genes annotated to more specific terms (79):
- ABCD1 (ATP binding cassette subfamily D member 1)
- ACADVL (acyl-CoA dehydrogenase very long chain)
- ATP7A (ATPase copper transporting alpha)
- BACH2 (BACH transcriptional regulator 2)
- BCL10 (BCL10 immune signaling adaptor)
- CARD11 (caspase recruitment domain family member 11)
- CARD8 (caspase recruitment domain family member 8)
- CARMIL2 (capping protein regulator and myosin 1 linker 2)
- CASP10 (caspase 10)
- CIITA (class II major histocompatibility complex transactivator)
- COPZ1 (coat protein complex I subunit zeta 1)
- CYBC1 (cytochrome b-245 chaperone 1)
- DEF6 (DEF6 guanine nucleotide exchange factor)
- DKC1 (dyskerin pseudouridine synthase 1)
- DOCK11 (dedicator of cytokinesis 11)
- DOCK2 (dedicator of cytokinesis 2)
- ECE1 (endothelin converting enzyme 1)
- EDN3 (endothelin 3)
- EDNRB (endothelin receptor type B)
- ELANE (elastase, neutrophil expressed)
- ERBB2 (erb-b2 receptor tyrosine kinase 2)
- ERBB3 (erb-b2 receptor tyrosine kinase 3)
- FAS (Fas cell surface death receptor)
- FASLG (Fas ligand)
- FCHO1 (FCH and mu domain containing endocytic adaptor 1)
- FCN3 (ficolin 3)
- FH (fumarate hydratase)
- FOXP3 (forkhead box P3)
- GDNF (glial cell derived neurotrophic factor)
- GPIHBP1 (glycosylphosphatidylinositol anchored high density lipoprotein binding protein 1)
- GPR35 (G protein-coupled receptor 35)
- IL10RA (interleukin 10 receptor subunit alpha)
- IL10RB (interleukin 10 receptor subunit beta)
- IL37 (interleukin 37)
- INAVA (innate immunity activator)
- ITGAV (integrin subunit alpha V)
- IVNS1ABP (influenza virus NS1A binding protein)
- JAK1 (Janus kinase 1)
- LYN (LYN proto-oncogene, Src family tyrosine kinase)
- MAP3K7 (mitogen-activated protein kinase kinase kinase 7)
- MASP2 (MBL associated serine protease 2)
- MMADHC (metabolism of cobalamin associated D)
- MST1 (macrophage stimulating 1)
- MYH11 (myosin heavy chain 11)
- NCF4 (neutrophil cytosolic factor 4)
- NLRC4 (NLR family CARD domain containing 4)
- NOP10 (NOP10 ribonucleoprotein)
- NRTN (neurturin)
- OPLAH (5-oxoprolinase, ATP-hydrolysing)
- PIGY (phosphatidylinositol glycan anchor biosynthesis class Y)
- PIK3CG (phosphatidylinositol-4,5-bisphosphate 3-kinase catalytic subunit gamma)
- PLCG2 (phospholipase C gamma 2)
- POLA1 (DNA polymerase alpha 1, catalytic subunit)
- PRF1 (perforin 1)
- PSTPIP1 (proline-serine-threonine phosphatase interacting protein 1)
- RET (ret proto-oncogene)
- RFXANK (regulatory factor X associated ankyrin containing protein)
- RNU6ATAC (RNA, U6atac small nuclear)
- RTEL1 (regulator of telomere elongation helicase 1)
- SEMA3C (semaphorin 3C)
- SEMA3D (semaphorin 3D)
- SEMA4D (semaphorin 4D)
- SHARPIN (SHANK associated RH domain interactor)
- SKIC2 (SKI2 subunit of superkiller complex)
- SKIC3 (SKI3 subunit of superkiller complex)
- SMO (smoothened, frizzled class receptor)
- SPOUT1 (SPOUT domain containing methyltransferase 1)
- SREBF1 (sterol regulatory element binding transcription factor 1)
- STAT1 (signal transducer and activator of transcription 1)
- STX11 (syntaxin 11)
- STXBP2 (syntaxin binding protein 2)
- SYK (spleen associated tyrosine kinase)
- TCF4 (transcription factor 4)
- TGFB1 (transforming growth factor beta 1)
- TNFAIP3 (TNF alpha induced protein 3)
- TRAF3 (TNF receptor associated factor 3)
- TTC7A (tetratricopeptide repeat domain 7A)
- UNC13D (unc-13 homolog D)
- ZAP70 (zeta chain of T cell receptor associated protein kinase 70)

Phenotype: Inflammation of the large intestine
Inflammation, or an inflammatory state in the large intestine.
Identifier: HP:0002037
Parent terms: is a Abnormal large intestine morphology; is a Gastrointestinal inflammation
Child terms with annotated genes: Colitis (89); Colonic eosinophilia (5)
